Meningioma, familial
Homo sapiens, Comparative Toxicogenomics Database

Identifier: MESH:C537443

Marker or mechanism genes (6):
- PTEN (phosphatase and tensin homolog): OMIM 607174
- SUFU (SUFU negative regulator of hedgehog signaling): OMIM 607174
- MN1 (MN1 proto-oncogene, transcriptional regulator): OMIM 607174
- NF2 (NF2, moesin-ezrin-radixin like (MERLIN) tumor suppressor): OMIM 607174
- PDGFB (platelet derived growth factor subunit B): OMIM 607174
- SMARCE1 (SWI/SNF related BAF chromatin remodeling complex subunit E1): PMID 23377182
